GO term: hemi-methylated DNA-binding
Species: Xenopus tropicalis
Database: Gene Ontology annotations
Description: Binding to double-stranded hemi-methylated DNA at replication foci (one strand methylated, while the other strand is unmethylated). Methylation of cytosine or adenine in DNA is an important mechanism for establishing stable heritable epigenetic marks.
Identifier: GO:0044729
Synonyms: double-stranded hemi-methylated DNA binding
Parent terms: is a double-stranded DNA binding
Aspect: molecular function
Evidence codes: ISS sequence or structural similarity

Genes annotated directly (2):
- egr1 (early growth response 1): enables, ISS
- wt1 (WT1 transcription factor): enables, ISS
